Disease: Patellar Dislocation
Species: Rattus norvegicus
Database: Rat Genome Database disease ontology annotations
Description: Displacement of the PATELLA from the femoral groove.
Identifier: DOID:9004266
Synonyms: Patellar Dislocations
Parent terms: is a Joint Dislocations; is a Knee Injuries
Evidence codes: ISO sequence orthology

Genes annotated directly (5):
- Obsl1 (obscurin like cytoskeletal adaptor 1): ISO from ClinVar PMID:19481195
- Col5a1 (collagen type V alpha 1 chain): ISO from ClinVar PMID:25741868
- Tab2 (TGF-beta activated kinase 1/MAP3K7 binding protein 2): ISO from ClinVar PMID:25741868
- Ecel1 (endothelin converting enzyme-like 1): ISO from ClinVar PMID:23236030
- Arid1b (AT-rich interaction domain 1B): ISO from ClinVar
